GO term: microtubule minus-end binding
Species: Homo sapiens
Database: Gene Ontology annotations
Description: Binding to the minus end of a microtubule.
Identifier: GO:0051011
Parent terms: is a microtubule binding
Aspect: molecular function
Evidence codes: IBA biological aspect of ancestor; IDA direct assay; IEA electronic annotation

Genes annotated directly (8):
- CAMSAP1 (calmodulin regulated spectrin associated protein 1): enables, IDA PMID:24486153; IDA PMID:24706919; IEA
- CAMSAP2 (calmodulin regulated spectrin associated protein family member 2): enables, IDA PMID:23169647; IDA PMID:24486153; IDA PMID:24706919; IDA PMID:24908486; 3 more
- CAMSAP3 (calmodulin regulated spectrin associated protein family member 3): enables, IDA PMID:19041755; IDA PMID:23169647; IDA PMID:24486153; IDA PMID:27693509; 1 more
- HAUS4 (HAUS augmin like complex subunit 4): enables, IBA
- HAUS7 (HAUS augmin like complex subunit 7): enables, IBA
- KANSL3 (KAT8 regulatory NSL complex subunit 3): enables, IDA PMID:26243146
- MACF1 (microtubule actin crosslinking factor 1): enables, IDA PMID:27693509
- NUMA1 (nuclear mitotic apparatus protein 1): enables, IDA PMID:26765568; IBA

Genes annotated directly: contributes to, IBA (5):
TUBGCP6 TUBGCP2 TUBGCP5 TUBGCP4 TUBGCP3

Shown not to apply (1):
- CEP290 (centrosomal protein 290): enables, IDA PMID:16682973
